Phenotype: Onion bulb formation
Species: Homo sapiens
Database: Human Phenotype Ontology gene annotations
Description: Repeated episodes of segmental demyelination and remyelination lead to the accumulation of supernumerary Schwann cells around axons, which is referred to as onion bulb formation. This finding affects peripheral nerves.
Identifier: HP:0003383
Parent terms: is a Abnormal peripheral myelination
Child terms with annotated genes: Basal lamina onion bulb formation (3)

Genes with this phenotype in their diseases (30):
- PMP22 (peripheral myelin protein 22): Charcot-Marie-Tooth disease type 1A (OMIM:118220); Charcot-Marie-Tooth disease (OMIM:180800); Acute inflammatory demyelinating polyradiculoneuropathy (ORPHA:98916, occasional); 1 more
- NDRG1 (N-myc downstream regulated 1): Charcot-Marie-Tooth disease type 4D (OMIM:601455)
- SLC12A6 (solute carrier family 12 member 6): agenesis of the corpus callosum with peripheral neuropathy (OMIM:218000)
- ARHGEF10 (Rho guanine nucleotide exchange factor 10): autosomal dominant slowed nerve conduction velocity (OMIM:608236)
- MFN2 (mitofusin 2): Charcot-Marie-Tooth disease type 2A2 (OMIM:609260)
- GBF1 (golgi brefeldin A resistant guanine nucleotide exchange factor 1): Charcot-Marie-Tooth Disease, axonal, type 2GG (OMIM:606483)
- AFG3L2 (AFG3 like matrix AAA peptidase subunit 2): spastic ataxia 5 (OMIM:614487, 1/1)
- DCAF8 (DDB1 and CUL4 associated factor 8): giant axonal neuropathy 2 (OMIM:610100)
- GJB1 (gap junction protein beta 1): Charcot-Marie-Tooth disease X-linked dominant 1 (OMIM:302800, 2/2)
- MPZ (myelin protein zero): neuropathy, congenital hypomyelinating, 2 (OMIM:618184, 2/2); Charcot-Marie-Tooth disease type 1B (OMIM:118200); Charcot-Marie-Tooth disease (OMIM:180800); 1 more
- PRX (periaxin): Charcot-Marie-Tooth disease type 4F (OMIM:614895, 1/1); Charcot-Marie-Tooth disease type 3 (OMIM:145900, 1/1)
- PMP2 (peripheral myelin protein 2): Charcot-Marie-Tooth disease, demyelinating, type 1G (OMIM:618279, 4/4)
- GNB4 (G protein subunit beta 4): Charcot-Marie-Tooth disease dominant intermediate F (OMIM:615185, 2/2)
- SACS (sacsin molecular chaperone): Charlevoix-Saguenay spastic ataxia (OMIM:270550)
- INF2 (inverted formin 2): Charcot-Marie-Tooth disease dominant intermediate E (OMIM:614455, 6/6)
- LITAF (lipopolysaccharide induced TNF factor): Charcot-Marie-Tooth disease type 1C (OMIM:601098)
- SBF1 (SET binding factor 1): Charcot-Marie-Tooth disease type 4B3 (OMIM:615284, 11/11)
- KIF1B (kinesin family member 1B): Charcot-Marie-Tooth disease type 2A1 (OMIM:118210)
- GDAP1 (ganglioside induced differentiation associated protein 1): Charcot-Marie-Tooth disease, axonal, with vocal cord paresis, autosomal recessive (OMIM:607706, 2/2); Charcot-Marie-Tooth disease type 4A (OMIM:214400, 2/2); Charcot-Marie-Tooth disease recessive intermediate A (OMIM:608340, 2/2)
- MTRFR (mitochondrial translation release factor in rescue): hereditary spastic paraplegia 55 (OMIM:615035, 1/2); Autosomal recessive spastic paraplegia type 55 (ORPHA:320375, frequent)
- DNM2 (dynamin 2): Charcot-Marie-Tooth disease dominant intermediate B (OMIM:606482)
- COX6A1 (cytochrome c oxidase subunit 6A1): Charcot-Marie-Tooth disease recessive intermediate D (OMIM:616039)
- EGR2 (early growth response 2): Charcot-Marie-Tooth disease type 4E (OMIM:605253); Charcot-Marie-Tooth disease type 3 (OMIM:145900, 1/1)
- NEFL (neurofilament light chain): Charcot-Marie-Tooth disease type 2E (OMIM:607684, 1/1); Charcot-Marie-Tooth disease type 1F (OMIM:607734, 1/1)
- LMNA (lamin A/C): Charcot-Marie-Tooth disease type 2B1 (OMIM:605588)
- HYCC1 (hyccin PI4KA lipid kinase complex subunit 1): leukodystrophy, hypomyelinating, 5 (OMIM:610532, 4/4)
- FIG4 (FIG4 phosphoinositide 5-phosphatase): Charcot-Marie-Tooth disease type 4J (OMIM:611228)
- FGD4 (FYVE, RhoGEF and PH domain containing 4): Charcot-Marie-Tooth disease type 4H (OMIM:609311, 2/2)
- PRPS1 (phosphoribosyl pyrophosphate synthetase 1): Charcot-Marie-Tooth disease X-linked recessive 5 (OMIM:311070)
- SBF2 (SET binding factor 2): Charcot-Marie-Tooth disease type 4B2 (OMIM:604563)

Genes in whose patients this phenotype was looked for and not seen (2):
- BAG3 (BAG cochaperone 3): Charcot-Marie-Tooth disease axonal type 2JJ (OMIM:621095, 0/1)
- YARS1 (tyrosyl-tRNA synthetase 1): Charcot-Marie-Tooth disease dominant intermediate C (OMIM:608323, 0/1)

Further genes annotated to more specific terms (1):
SH3TC2
